# STX19

Organism: Homo sapiens
Source: Enrichr library BioPlex 2017
Set type: proteins that physically interact with the named protein or belong to its complex
Resource: http://bioplex.hms.harvard.edu/

Genes (14):
STXBP1 SNAP23 TRIM9 VAMP3 TBK1 PRMT3 VAMP8 ZNF277 SULT1A2 ZWINT STXBP5 VAMP2 STXBP2 STXBP5L
